Organism: Mus musculus
Source: miEAA, GO Annotations indirect mature

microRNAs (1):
- mmu-miR-362-5p

microRNA set: polyphosphate catabolic process (GO:0006798)
